Organism: Homo sapiens
Source: Alliance of Genome Resources disease annotations
Evidence codes: IAGP association of genotype and phenotype; IDA direct assay; IEA electronic annotation; IMP mutant phenotype

Associated genes (10):
- AKAP12 (A-kinase anchoring protein 12): implicated, IDA PMID:26891149
- ARHGAP26 (Rho GTPase activating protein 26): implicated, IAGP
- CBL (Cbl proto-oncogene): implicated, IAGP PMID:19571318; IAGP
- CSF2 (colony stimulating factor 2): implicated, IMP PMID:9389708
- FLT3 (fms related receptor tyrosine kinase 3): implicated via orthology, IEA based on Flt3 (Mmu)
- JAK3 (Janus kinase 3): implicated, IAGP PMID:23832011
- KRAS (KRas proto-oncogene, GTPase): implicated via orthology, IEA based on Kras (Mmu)
- NF1 (neurofibromin 1): implicated, IAGP | implicated via orthology, IEA based on Nf1 (Mmu)
- PTPN11 (protein tyrosine phosphatase non-receptor type 11): implicated, IAGP PMID:12717436; IAGP | implicated via orthology, IEA based on Ptpn11 (Mmu), csw (Dme)
- PTPN6 (protein tyrosine phosphatase non-receptor type 6): implicated via orthology, IEA based on csw (Dme)

Disease: juvenile myelomonocytic leukemia
A myelodysplastic/myeloproliferative neoplasm that is characterized by the uncontrolled growth of monocytes.
Identifier: DOID:0050458
Synonyms: JMML; juvenile chronic myelogenous leukemia; juvenile myelomonocytic leukemias
Parent terms: is a myelodysplastic/myeloproliferative neoplasm; is a myeloid leukemia
